# CDKL2 (cyclin dependent kinase like 2)

Organism: Homo sapiens
Source: KEA3, STRING library
Content: functional partners from STRING

Associated proteins (319):
NPHP1, STK24, CCDC87, DRC1, SGK2, CNKSR1, PAK4, NEK4, TSSK2, GSTP1, HIPK4, SNAP25, MAP3K8, ARL13A, IRAK4, RGS7, OR51B4, PTTG1IP, FOXC2, H3C3, CAMKK1, CHN1, PAK2, ADAMTS7, KRTAP11-1,
USP44, CD300E, PTP4A2, ASPG, FRY, SMPD3, ACSL1, NT5DC2, TBX15, H3C1, CMTM4, COL4A6, DENND2C, PTP4A3, SCGB1D1, SYCP1, PRDM2, BBS5, MAP4K1, DNM3, KCTD8, SRPK1, FTMT, ZNF680, STK32A,
SGK3, GRK3, GPR65, CEACAM20, KRTAP13-1, PFKP, NTRK2, KPNA1, STK17B, ELK4, SH3GL2, NKX6-2, PCDHB16, SPATA24, SIX6, AHCYL2, PRAMEF19, FOXD2, SNAI3, SCLT1, SSX4B, PDIA2, FGL1, CNNM1, CNKSR2,
ZSCAN30, PCDH7, TMEM67, CDK14, ZNF875, UFSP2, WFDC6, SMAGP, SPAG6, RPS6KB2, CABLES1, FRMPD4, LRP8, PRKACA, DNAH11, CLCN1, ZNF154, RASAL3, PHKG1, MAP6, AKT3, CASKIN1, PCDHGA1, ULK3, TMCC3,
TMC2, ZNF146, MKS1, PHKG2, NEK2, AURKB, PDCD1LG2, TSSK3, MOK, ATL1, BOLA2B, CCDC97, CAMK1D, LYPD3, ALK, USP22, PCSK6, CILK1, DAPK2, PCDHGA9, PAK3, MAP2K6, PCDHGB6, RAB40A, TSPOAP1,
CEP83, MAPK15, SPHKAP, ZNF385B, MAPKAPK2, H3C2, PAG1, SNRPD1, CSNK1A1L, OR2B11, LYN, CBL, PNCK, OAS1, HCK, NKX2-6, ALG2, DAB2IP, SERHL2, MAP2K2, VRK2, ARL13B, NIM1K, STK25, CPLANE1,
H3C8, SSX4, ARHGAP33, ZNF540, MAP2K1, SLAIN1, LAG3, EPPIN, PIM1, TCTN2, TSPYL5, KCTD16, RAB11FIP1, MAGI2, H3C4, TMEM218, PIP5K1A, PLCB3, RNF135, STK3, PARVG, MLKL, PSKH2, PSKH1, CHRM1,
C2CD4D, CDK18, CAMK1, TMEM231, KCNQ2, PAK5, MAPK10, SNAP91, LCK, IFT74, CFAP100, KIF19, TSSK4, CDK16, MAP2K5, H3C11, EXOC2, CSNK1D, STK4, LYPD8, PTPRN2, BOLA2, STK32B, RPL7A, DYRK1B,
PCDHGA4, TMEM17, AKT2, RSPH3, NEK7, PIM2, IL18RAP, MYLK4, FILIP1, CASD1, CDK20, H3C6, ANKRD1, B9D1, H3C12, TRIL, MAPK8, H3C10, ILDR2, GRM5, ARPC5L, AKT1, MOS, RPGRIP1L, CLK2,
HSP90AA1, PAK1, MBP, ENDOU, SPDYA, H3C7, SLC45A4, IL12RB1, NRG4, NUAK2, TBCC, RGS6, DNAI7, PEBP1, NUAK1, MARK1, MAK, PHYHIP, PDIK1L, PRDM13, PTGER4, FRK, TMEM138, AURKC, ZCCHC12,
DBX1, SNRPD2, SPRR1B, SEPTIN3, NEK6, PRKAA2, SGK1, CLK4, BPIFB1, EGF, BMX, AURKA, MAPKAPK3, STEAP4, MYADM, PPP1R18, CDNF, CDK10, TSSK1B, TMEM80, OGFRL1, TP53RK, GCSAM, CDC37, MAPK9,
FASTKD1, NEK1, DYNC2LI1, STK26, MAP4K5, SRPK2, B3GALT2, PCYT1B, YY2, PRKACB, NTRK3, TIAM2, LGR4, ITGB1BP1, RP2, NEK3, AHCYL1, ZFR2, PRKX, RASSF1, COLGALT2, RPS6KB1, GDF7, NPHP4, CEP290,
CEP89, G2E3, ACTL6B, CAMK4, CAMK1G, TRAM1, PRKAA1, CA10, NOL3, RASSF10, PRKACG, MAP2K3, IFT20, AKR1B1, A1BG-AS1, CAMK2A, LIM2, BLK, PPP1R14B
